GO0060539 diaphragm development
Homo sapiens, miEAA, miRWalk GO mature

microRNAs (18):
- hsa-let-7b-5p
- hsa-let-7f-5p
- hsa-miR-101-3p
- hsa-miR-124-3p
- hsa-miR-146a-5p
- hsa-miR-15a-5p
- hsa-miR-16-5p
- hsa-miR-181a-5p
- hsa-miR-193b-3p
- hsa-miR-21-5p
- hsa-miR-210-3p
- hsa-miR-212-3p
- hsa-miR-25-3p
- hsa-miR-324-5p
- hsa-miR-335-5p
- hsa-miR-378a-3p
- hsa-miR-877-3p
- hsa-miR-92a-3p
